ZNF676 (zinc finger protein 676)
Homo sapiens, ChEA3 tissue library, endocrine glands

Content: genes co-expressed with the factor in samples of this tissue

Co-expressed genes (300):
HYDIN2, ZNF727, RP11-118B18.3, HYDIN, RP1-3E10.2, ZNF91, LRIG3, AC104058.1, LRBA, RP11-376N17.4, AC026348.1, PATJ, RP11-317B17.4, RP11-342L8.2, NMNAT1P1, ZNF728, FRMPD2, CCDC148, MKRN5P, NIPAL3, MAGI3, STK33, OR10AD1, OCLN, BNIP3P30,
RP11-448K10.1, SLC2A3P2, NDUFB4P6, TTC39B, RP11-162G10.1, TRPC5, RP11-550A18.1, ITSN2, ZNF354B, OR11Q1P, DOCK3, AFF1, NAV2, ZNF208, AFDN, NDUFA3P2, DUXB, RP11-427P5.2, AC011816.1, GXYLT2, SPTLC3, GOLGB1, ENPP7P10, NTRK2, UTRN,
ZNF772, BMP2KL, FRMPD2B, CIAPIN1P, IKZF2, ST6GAL2, FARP1, CTD-2007H13.1, ZNF736, EFCAB13, RP11-6J24.3, HTR1DP1, OR52B6, RP11-550A9.1, RP11-602M11.4, ESR1, CHD6, MYO5C, MAOA, CC2D2B, AC005042.2, RP11-477L16.2, FOCAD, PCM1, GRHL2,
CPLANE1, KDM4C, GAPDHP39, BOC, CCDC187, NSD1, RHOT1P1, RP11-395M19.1, RP11-114N19.5, MCTP2, MED28P3, ENTPD1, MRPS35P3, ITGB3, CEP128, PIWIL1, ZNF471, AL513122.2, CNMD, ATP13A4, DOCK9, MACF1, MTR, ZNF483, DSP,
RP11-556G22.1, DNM1P47, CTD-2553L13.7, RP11-354B3.1, IGSF1, MAP3K1, AC124312.1, ZNF84, RP11-255H23.2, DDX3P1, LONRF2, ZNF250, USP17L2, BAZ2B, CUBN, TRANK1, RP13-36G14.3, LNX1, ZC3H11D, NANOGP4, FRMD3, AF131215.1, RP3-388M5.8, RP11-174F8.1, ERVW-1,
ZNF532, DNAH6, UNC5C, CCT4P2, AP000769.1, HMGN2P28, ALK, ATP9B, TMEM132D, SPG11, RALGAPA2, C1GALT1P1, SAMD12, RP11-248J23.7, RPL7L1P12, ZNF33A, LRRC37A4P, SH3BGRL2, PTPN13, CDCA4P1, RP11-757O6.6, ZNF486, SPTAN1, RP11-822E23.6, RP11-403I13.10,
RP11-1264N5.1, SNX18P1Y, AC005539.2, RP11-106E7.1, ZNF462, SLC7A2, DOCK1, RP11-73E6.2, ATP8B1, KRTAP5-11, AC136896.2, RP11-655B23.1, PCDHGB3, KIAA0825, VSIG10, RANBP2, RP11-848G14.5, ALMS1, TMEM215, BPTF, ERCC6, RP11-550I24.3, OR2A2, SORL1, ARHGEF34P,
BNIP3P16, TRAK2, TSGA10, FSIP2, IFT172, HRNR, GTF2I, SETX, OR2A3P, ZNF859P, VN1R85P, ITGA9, PLXNA4, PKP4, FNDC1, PARP14, SLC5A3, TENM1, SLFN13, CTD-2542C24.14, TSHR, NONOP2, CFAP70, ARID1B, DOP1A,
PRSS45P, ALPK1, RP11-204M4.1, EGFEM1P, RP3-384D21.2, DNAH7, ZCCHC12, AC007679.4, HEG1, KIAA1671, ABCA13, VPS13D, RP11-301M17.2, GTF3C1, MPP7, RP11-437B10.1, POLR3DP1, LONP2, SENP6, N4BP2, ENPP7P12, CTC-493P15.2, RP11-384L8.2, OR52B5P, ERVV-1,
TEX9, RGPD6, GCNT1P1, NCOR1, NT5C2, RLIMP2, LL0XNC01-131B10.2, AC107081.1, ARFGEF1, SNX1, COL14A1, CRYBG3, RUFY3, SATB1, RIMBP3, SYNE2, PHF3, RP11-231N9.1, DDX10P1, CPVL, SLIT3, MYO5B, KLF17P1, GLG1, BLTP1,
KIAA1217, KANK1, SACK1B, FBXO15, RBMS2, NOPCHAP1, CFLAR, CCDC122, EPHA4, CLIP4, FGD6, RP11-95J11.1, LINC00328-2P, KCNIP4, CAPN7, ZNF33B, ACOT11, ABI2, NECTIN4-AS1, KDM3B, NRSN1, ASAP2, MYO9A, HDAC1P1, RP11-98J23.1,
ATRX, RP11-71H17.1, ARNT2, ZNF528, DMXL1, RIMBP2, SIPA1L2, MAGI1, ZNF626, SPEN, ZNF300P1, RRBP1, RP11-812D23.1, PTPN21, HLA-DPB2, NAGS, RP11-320P11.1, ARFGEF3, EFHC1, RP1-161N10.1, OTUD4P1, ALG13, LCA5, PBX1, LCLAT1
